polysaccharide biosynthetic process
Homo sapiens, Harmonizome dataset GO Biological Process Annotations 2025

The chemical reactions and pathways resulting in the formation of a polysaccharide, a polymer of many (typically more than 10) monosaccharide residues linked glycosidically. (Gene Ontology, GO_0000271)

Link: http://amigo.geneontology.org/amigo/term/GO:0000271
Set type: biological process
Association: gene-biological process associations from curated gene annotations
Measurement: association by literature curation

Genes (12):
NDST1, HS2ST1, FUT9, EXT2, DDX18, NDST4, NDST2, HAS2, EXT1, HAS3, NDST3, CSGALNACT1
